RNA uridylyltransferase activity
Drosophila melanogaster, Gene Ontology annotations

Catalysis of the reaction: UTP + RNA(n) = diphosphate + RNA(n+1).

Identifier: GO:0050265
Synonyms: poly(U) polymerase activity; polynucleotide uridylyltransferase activity; UTP:RNA uridylyltransferase activity
Parent terms: is a uridylyltransferase activity; is a catalytic activity, acting on RNA
Aspect: molecular function
Evidence codes: EXP inferred from experiment; IBA biological aspect of ancestor; IDA direct assay; IEA electronic annotation; ISO sequence orthology

Genes annotated directly (2):
- mkg-p (monkey king protein): enables, IEA; IBA; ISO PMID:28633361
- Tailor (tailor): enables, EXP PMID:26145174; IDA PMID:26145176; IDA PMID:27974621; IDA PMID:30407553; 2 more
